Signaling: dual specificity
Caenorhabditis elegans, WormCat

Genes (4):
mbk-2 hpk-1 C36B7.2 mbk-1
